MYO3B (myosin IIIB)
Homo sapiens, KEA3, The Kinase Library library

Content: substrates predicted from peptide-array kinase motifs

Predicted substrates (853):
AAK1, AANAT, AATF, ABCC4, ABCF2, ABI1, ABI2, ABLIM1, ACIN1, ACO1, ACTA1, ACTA2, ACTB, ACTC1, ACTG1, ACTG2, ADAM10, ADAR, ADCY2, ADD1, ADGRE5, ADRA2A, AFAP1L1, AFDN, AFF1,
AGAP3, AGMO, AGPS, AHNAK, AHR, AK2, AK3, AKAP12, AKAP5, AKT1S1, ALYREF, AMOT, AMOTL2, ANAPC1, ANKHD1, ANKZF1, ANLN, AP1M1, AP2B1, APC, APLP2, APTX, AQP1, AQP2, ARAP3,
ARHGAP11A, ARHGAP17, ARHGAP18, ARHGAP21, ARHGAP25, ARHGAP32, ARHGAP35, ARHGAP39, ARHGAP45, ARHGEF17, ARHGEF2, ARHGEF40, ARMC1, ARPC4, ARPC4-TTLL3, ARVCF, ASAP1, ASIC2, ASPSCR1, ATF6, ATG4B, ATM, ATN1, ATP8B1, ATXN2L,
ATXN7, ATXN7L3, AURKB, BAG6, BAIAP2, BAIAP2L1, BANK1, BCAR3, BCCIP, BCL11B, BCLAF1, BICD2, BIN1, BIN2, BLM, BORA, BORCS6, BPTF, BRAF, BRCA2, BRD2, BTBD7, BTK, BUD13, CA9,
CACNA1B, CAMSAP3, CAPN1, CAPZB, CARD9, CARHSP1, CASKIN1, CASKIN2, CASP3, CASR, CASS4, CBX3, CCAR1, CCDC6, CCDC8, CCDC85C, CCDC88A, CCDC9B, CCT3, CD226, CD28, CD36, CD5, CD6, CDC23,
CDC42EP1, CDCA2, CDCA3, CDK11A, CDK11B, CDK13, CDK16, CDK17, CDK5, CDKL5, CDKN1A, CDKN2A, CEACAM1, CEP135, CFAP410, CGN, CHD1, CHD1L, CHEK2, CHERP, CIC, CIRBP, CKAP5, CLASP1, CLCN1,
CLCN7, CLDN18, CLINT1, CLK1, CLK4, CLTC, CMKLR1, CNN1, CNOT12, COBLL1, CORO1A, CPOX, CPSF7, CREBBP, CSNK1D, CSNK1E, CTNNB1, CTNND1, CUX1, CYBA, CYBRD1, CYFIP1, CYP2E1, CYTH1, CYTH2,
CYTH3, CYTIP, DAB2IP, DAPK3, DAPP1, DCAF1, DCBLD1, DCBLD2, DDX17, DDX24, DDX27, DDX5, DENND1A, DENND2B, DES, DGAT1, DGKD, DGKG, DGKZ, DIP2A, DIP2B, DIP2C, DKC1, DLG5, DMAP1,
DMWD, DNAJB1, DOCK10, DOCK7, DOT1L, DRD2, DSP, DTL, DTNB, DUT, DVL3, E4F1, EAPP, ECE1, EEF1G, EFCAB14, EGFR, EHMT2, EIF2AK2, EIF2S2, EIF4A3, EIF4B, EIF4E, EIF4EBP3, ELF1,
ELMO2, ELOA, EMC2, EML3, ENTR1, EP400, EPB41L4B, EPHA2, EPS8, EPS8L1, EPS8L2, ERBB2, ERBB4, ERBIN, ERCC6L, ERF, ESF1, EVA1B, EXPH5, EZR, F11R, FAM111B, FAM117B, FBXW7, FCGR2A,
FGD3, FGG, FHDC1, FHOD1, FLII, FLOT1, FMNL2, FMNL3, FNBP1, FOXG1, FRK, FRMD4B, FRYL, FSCN1, FTSJ1, FUS, FXYD1, FZD6, GARRE1, GART, GCSAML, GEMIN8, GIPC1, GIPC3, GIT1,
GIT2, GMIP, GMNN, GMPR2, GNMT, GPI, GPKOW, GPR37, GRIA1, GSDME, GSK3A, GTF3C2, H1-10, H1-2, H1-4, H3C1, H3C10, H3C11, H3C12, H3C2, H3C3, H3C4, H3C6, H3C7, H3C8,
HABP4, HAS2, HASPIN, HAUS8, HCLS1, HDAC5, HECTD1, HELLS, HEXIM1, HEXIM2, HNRNPA0, HNRNPA1, HNRNPA1L2, HNRNPA2B1, HNRNPA3, HNRNPF, HNRNPK, HNRNPL, HOXA9, HPSE, HRH1, HSP90AB1, HSP90B1, HSPB1, HSPB8,
IDH1, IDH2, IFI16, IL2RA, ILF3, ILK, IMMT, INF2, INO80C, INSR, IRS4, ITGB3, ITGB4, ITPKA, IWS1, JPH1, JUP, KANK2, KAT7, KCNA5, KCNAB2, KCNJ12, KCNJ8, KCNK12, KCNN4,
KCNQ1, KCNQ4, KCNQ5, KDM1A, KHDRBS1, KIAA1217, KIAA1549L, KIAA1671, KIF13A, KIF14, KIF3A, KIFC1, KIRREL1, KLF10, KLF2, KLF4, KMT2A, KMT2B, KMT2D, KRAS, KRIT1, KRT18, KSR1, KTN1, LARP1,
LARP4, LDB1, LDB3, LETM1, LIG3, LIMK2, LIMS1, LIN9, LIX1L, LMBR1, LMNA, LMNB2, LMO7, LPAR1, LPP, LRBA, LRCH1, LRCH2, LRRC8A, LRRC8D, LRRFIP1, LRRK2, LTB4R, LUC7L2, MAD1L1,
MAP1B, MAP3K1, MAP3K11, MAP3K3, MAP3K5, MAP3K7, MAP4K1, MAP4K2, MAP4K3, MAP7D1, MAP7D3, MAPK1, MAPK14, MAPK15, MAPK3, MARS1, MB, MCRIP1, MCTS1, MDM4, MED12, MED29, MEPCE, METAP2, MIA2,
MICAL1, MICALL1, MIDEAS, MINK1, MIS18BP1, MKI67, MMP14, MOB1A, MOB1B, MPHOSPH6, MRE11, MSH6, MSL3, MSL3B, MSN, MSX2, MTMR1, MTMR10, MTSS1, MTSS2, MUC1, MYBPC2, MYH1, MYH13, MYH2,
MYH3, MYH4, MYH6, MYH7, MYH8, MYH9, MYL9, MYO10, MYO18A, MYO1G, MYO3A, MYO9B, MYOD1, MYOF, NAB2, NAT10, NAV1, NAV2, NCAPD3, NCAPH, NCF4, NDRG1, NEO1, NES, NF2,
NFIC, NFKB2, NHERF1, NHSL1, NHSL3, NIFK, NLGN4X, NOC2L, NOLC1, NOP2, NOP56, NOP58, NOSIP, NOTCH2, NOTCH4, NOX5, NOXO1, NPR1, NR1I3, NSD1, NSFL1C, NUCKS1, NUFIP2, NUMA1, NUMB,
NUMBL, NUP107, NUP133, NUP153, NUP35, NUP93, OBI1, ORAI1, OSBPL1A, OSBPL9, OTUD4, P2RX3, P4HB, PA2G4, PACSIN2, PAK4, PAK6, PALMD, PALS2, PAPSS2, PARD6B, PARD6G, PARP4, PARVA, PARVB,
PATZ1, PCM1, PDCD10, PDCD11, PDE4DIP, PDK1, PDLIM4, PDLIM5, PDS5B, PEAR1, PEG3, PELI1, PFKFB2, PFKFB3, PGAM1, PGAM2, PGAM4, PGK1, PGK2, PHF14, PHF3, PHIP, PHLDB1, PHLDB2, PHLPP1,
PI4KA, PIMREG, PINK1, PIP4K2A, PIP4K2C, PIP5K1C, PKD2, PKP1, PKP2, PKP3, PLA2G4A, PLCH1, PLD1, PLD2, PLEC, PLEK, PLEKHA3, PLEKHA5, PLEKHA7, PLEKHG1, PLEKHG2, PLEKHH1, PLEKHO1, PLXNB1, PNP,
POF1B, POLDIP2, POLR1G, PPFIA1, PPFIBP1, PPFIBP2, PPIA, PPM1H, PPP1CC, PPP1R11, PPP1R13L, PPP1R3E, PRAG1, PRAM1, PRDM13, PRICKLE1, PRKCD, PRKG1, PRM2, PRP4K, PRPF31, PRR15, PRR5L, PRRC2B, PRRC2C,
PTBP1, PTDSS1, PTGDR2, PTPN14, PTPN18, PTPN23, PTPN3, PTPN6, PTTG1, PUM1, PUM2, PYGO2, PYM1, RAB11FIP1, RAB23, RAB3GAP1, RAB40C, RAB44, RAB5A, RAB5B, RAB7A, RABGEF1, RACK1, RAD51, RAD54L,
RAF1, RAP1GAP, RAPH1, RASA1, RASAL3, RASGEF1A, RASGRP1, RASGRP3, RASSF1, RASSF8, RB1, RBMX, RBMXL1, RCC2, RDX, REEP3, REPS1, RET, RHBDD1, RHPN2, RICTOR, RIF1, RING1, RNPS1, RPA1,
RPA2, RPL15, RPL18, RPL3, RPL34, RPL4, RPL5, RPL7, RPP38, RPS14, RPS3A, RPS6KB2, RRAS, S1PR1, SAC3D1, SACK1B, SACK1F, SACK1H, SAFB, SAMD14, SATB1, SBNO1, SCAF1, SCAMP4, SCN1A,
SCNM1, SCYL1, SEC16A, SEC62, SECISBP2L, SENP1, SEPTIN5, SF1, SF3B1, SH2D4B, SH3PXD2A, SH3RF2, SHC1, SHOC2, SHROOM4, SKP2, SLA, SLC12A5, SLC1A3, SLC35F6, SLC44A2, SLC45A4, SLC6A3, SLC6A4, SLK,
SLU7, SMARCA4, SMCR8, SMN1, SMN2, SNAPIN, SNRK, SNRPA1, SOCS6, SORBS2, SORBS3, SPAST, SPATA31H1, SPCS2, SPTBN1, SQSTM1, SRCAP, SRI, SRRM2, SRSF1, SRSF2, SRSF4, SRSF7, SRSF8, SSH2,
STK10, STK11, STK24, STK26, STK3, STK38, STK38L, STK4, STX4, STYX, SUN1, SUN2, SUPT16H, SYDE1, SYK, SYNJ2, SYNM, SYNPO, SYNPO2, SYT6, TACC1, TACC3, TADA3, TAGLN2, TAMALIN,
TANC1, TAOK1, TAOK2, TARS1, TBC1D3, TBC1D4, TBC1D5, TCEAL1, TCF3, TGM3, TICRR, TIRAP, TJP1, TLK2, TLN1, TLN2, TMEM169, TMEM237, TMEM238, TMEM245, TMPO, TNFRSF1A, TNIK, TNNI3, TNNT2,
TNS1, TNS2, TNS3, TOPBP1, TOR1AIP1, TOR4A, TP53, TPD52L2, TPX2, TRA2A, TRA2B, TRIO, TRIOBP, TRIP10, TRIP12, TRMO, TRPC1, TRPM7, TRPM8, TRPV4, TRPV6, TRRAP, TSC22D4, TTC7A, TTF1,
TTN, TUBA1A, TUBA1B, TUBA1C, TUBA3C, TUBA3D, TUBA3E, TUT7, UBA6, UBAP2L, UBASH3B, UBXN1, UFD1, UNC5B, USP15, USP24, USP32, USP6, UTP15, UTP25, VCL, VDAC1, VDAC2, VDAC3, VDR,
VHL, VIM, VPS37B, VRK1, VRK2, VRK3, VTN, WBP1L, WDR11, WDR62, WIPF2, WNK1, WWC3, YBX3, YIF1A, YTHDC1, ZAP70, ZC3H10, ZC3H13, ZC3HC1, ZCCHC17, ZDHHC18, ZDHHC8, ZFYVE26, ZNF318,
ZNF687, ZYX, ZZEF1
